Organism: Bos taurus
Source: Gene Ontology annotations
Aspect: molecular function
Further genes annotated only to more specific terms: 413
Evidence codes: IBA biological aspect of ancestor; IEA electronic annotation; ISS sequence or structural similarity

Genes annotated directly (7):
- GATA4 (GATA binding protein 4): contributes to, IEA | enables, IEA
- MYOG (myogenin): enables, ISS; IEA
- NKX3-1 (NK3 homeobox 1): enables, ISS; IEA
- ZNF639 (zinc finger protein 639): enables, ISS; IBA; IEA
- FOXH1 (forkhead box H1): contributes to, IEA | enables, IEA
- SMAD3 (SMAD family member 3): contributes to, IEA | enables, IEA
- NANOG (Nanog homeobox): enables, ISS; IEA

Genes annotated directly: enables, IEA (468):
SPDEF, NR4A3, ESRRB, ZNF35, FOXC1, FOXD3, NFKB2, ESR1, HOXB2, CEBPA, FOXK1, ETV4, RBPJ, A0ABI0P4E3, FOXO3, POU3F4, HOXC13, ETV2, HOXB5, MGA, E2F2, THRB, PBX1, NKX6-2, A0ABI0NNP9,
A0ABI0NMV7, CEBPG, RBPJL, FOXK2, CREBRF, KLF15, SIM1, EBF4, PITX2, TRPS1, NFAT5, F1MNS7, NKX2-2, BATF2, LBX1, FOXD4, TEAD4, NR4A1, POU4F1, LOC536229, MSGN1, CREB3L1, HOXB6, AR, RORC,
NFATC1, A0ABI0NKU2, A0ABI0P043, CRAMP1, BACH2, POU6F1, ZNF410, CEBPE, EBF2, HIF3A, MNT, NR1H2, RXRG, HNF4G, HOXA3, RFX4, FOXJ2, A0ABI0NUG7, SIX4, IRF1, ELF4, NR2F2, A0AAA9SKG6, NR5A2, TBX6,
DMBX1, POU4F2, ETV5, MEOX1, TBX4, ATF3, POU3F3, NFE2L3, FOXL1, GLI3, DBP, PLAG1, HNF4A, PITX1, TBR1, RREB1, NFX1, MYT1L, TP73, NR1I3, IRF3, TFCP2, SIX2, FOXP1, POU3F2,
TBX10, CEBPD, ELF2, HINFP, FOXR2, HOXC8, SREBF2, ZKSCAN2, ETV3, FOSB, ELK4, ERFL, ZNF341, A0ABI0NV95, OLIG2, HLF, NFXL1, KLF4, HELT, CREB3, MYC, HOXB8, HOXB3, CREB1, NR5A1,
TFAP2A, LOC132344667, ETV1, NFATC2, EBF1, FOXD2, ZEB1, RFX1, TLX2, FOXN2, ZBTB7A, FOXE3, NR2E3, ELK3, NEUROD2, NOBOX, FOXI1, ONECUT1, NFE2, HOXB1, CLOCK, HOXD8, SP1, SATB1, GATA1,
HOXA5, NR1D1, TBX22, LOC539166, FOXA3, SRY, GRHL2, ZNF628, E2F5, ELK1, TCFL5, FOXI2, FOXA2, TBX3, RELB, GMEB1, ZNF281, A0ABI0NL49, A0ABI0NRD1, ATF6, SNAI3, ARNT2, OTX2, HOXA6, STAT5A,
PPARD, EGR3, MTF1, CREM, HOXD1, NR2C1, MAFG, RXRA, RORA, NKX2-6, GABPA, GTF2IRD1, RUNX2, MAFF, LMX1B, NKX2-1, TP63, NFIA, TEAD2, FOSL2, FOXF1, CSRNP3, HOXA1, A0ABI0P0B0, MEOX2,
STAT5B, KLF16, FOXJ1, PAX4, ERG, TBX20, POU1F1, TFEB, ALX1, GSX2, NR3C1, SREBF1, MYB, SOX10, HOXA4, CREB3L4, LOC132344669, HNF1A, JUN, GATA5, HOXD13, NRL, PLAGL2, NFIX, RUNX3,
ZBTB14, PBX4, PURB, CREB3L3, ATOH8, FOXP2, A0ABI0P230, GSX1, TBX1, HNF1B, MAF, HOXB4, SPIC, MESP2, PRDM1, ELF1, GCM1, MAFA, A0ABI0NNQ3, TP53, IRF7, A0AAA9SV49, IKZF2, NR2F1, PBX3,
ALX4, GSC2, GRHL1, NKX2-4, FOXB1, EPAS1, A0ABI0NP76, HOXB7, USF2, JUND, POU2F2, FOXR1, TLX3, FOSL1, HOXA13, TFAP2C, CARF, FOXP4, SATB2, TWIST1, ZNF24, MYCL, STAT2, YY1, ATF7,
RARB, SPIB, MAFK, NR6A1, TBX18, TEF, HOXC6, CREB5, HOXD3, TBX19, TBXT, MESP1, NRF1, A0ABI0NKW2, ATF5, E2F1, MEF2A, TNFRSF6B, TBX2, E2F4, SPZ1, FEV, IRF8, PRDM10, RFX7,
MAFB, EBF3, FOXN1, RFX5, HOXA2, NR3C2, RFX8, JUNB, NR4A2, LEF1, TBX5, MYPOP, LOC132344719, ATF2, NFATC4, TBX21, FOXG1, LOC618409, IRF4, NEUROD1, NR1H3, TFCP2L1, FOXO4, A0ABI0NLK7, ETS2,
VDR, PITX3, ZNF202, ZSCAN10, STAT1, FOXB2, ATF6B, RORB, KLF2, ESRRA, ASCL2, ESRRG, TFAP2B, ETV3L, STAT6, HIC1, NFIC, NFATC3, HES6, POU3F1, POU6F2, EGR2, SIM2, BATF3, SOX9,
SRF, TAL1, TEAD3, POU2F3, AHDC1, GRHL3, ELF3, NKX2-8, CREBL2, LOC132344715, KLF7, PPARA, TBX15, NFIB, NR2F6, SPI1, JDP2, NPAS2, NR1D2, PGR, ONECUT3, A0ABI0NTY9, POU2F1, FOXI3, ASCL1,
FOXC2, ETV6, ZNF174, TEAD1, RFX3, HEY1, EOMES, FOXL3, HOXA7, HOXD4, HOXC4, SOX8, IRF2, GATA6, CREBZF, CREB3L2, PLAGL1, NFKB1, PAX5, SOX17, MYCN, TFAP2D, HSF5, A0ABI0P592, NEUROG3,
ELF5, NR2C2, CEBPB, HOXD10, FOXQ1, RARA, POU5F1, DNLZ, FLI1, TLX1, ESR2, FOXO6, ERF, TFAP2E, VAX1, SMAD2, IRF9, HOXC5, A0ABI0NKV7, THRA, HEYL, OTX1, SOX7, PAX2, A0ABI0P4K0,
MRTFA, INSM2, SMAD1, RELA, BMAL1, NFILZ, RFX6, ATF1, NFYA, MITF, NFE2L1, NR1I2, LOC132344677, SIX1, ETS1, E2F3, IRF5, GATA2, REL, FOXJ3, FOXP3, POU4F3, PDX1, FOXE1, SOX21,
BMAL2, USF1, NFIL3, TCF12, HSF2, A0ABI0NLF5, GLI2, NR1H4, RUNX1, DACH1, FOXF2, SOHLH2, RARG, EHF, RXRB, NR2E1, UBP1, G3N369

Genes annotated directly: enables, IEA; IBA (7):
FOXM1, FOXN3, FOXN4, HSF1, HSF4, MYRF, MYRFL

Genes annotated directly: enables, IBA; IEA (4):
CDX2, HOXD9, SLC2A4RG, ZNF148

Genes annotated directly: enables, IEA; ISS (19):
- ARNT (aryl hydrocarbon receptor nuclear translocator)
- ATF4
- BACH1 (BTB domain and CNC homolog 1)
- BATF
- CRX (cone-rod homeobox)
- DDIT3 (DNA damage inducible transcript 3)
- FOS
- FOXL2 (forkhead box L2)
- FOXO1 (forkhead box O1)
- GATA3 (GATA binding protein 3)
- HIF1A (hypoxia inducible factor 1 subunit alpha)
- INSM1 (INSM transcriptional repressor 1)
- IRF6 (interferon regulatory factor 6)
- NFE2L2
- PPARG (peroxisome proliferator activated receptor gamma)
- RFX2 (regulatory factor X2)
- STAT3 (signal transducer and activator of transcription 3)
- TFE3
- XBP1 (X-box binding protein 1)

Genes annotated directly: enables, IBA (41):
- CDX4 (caudal type homeobox 4)
- GFI1 (growth factor independent 1 transcriptional repressor)
- GPBP1 (GC-rich promoter binding protein 1)
- GTF2I
- HOXC9 (homeobox C9)
- IKZF3 (IKAROS family zinc finger 3)
- IKZF4 (IKAROS family zinc finger 4)
- IKZF5 (IKAROS family zinc finger 5)
- LOC100139360 (zinc finger protein 347)
- MLXIP (MLX interacting protein)
- MNX1 (motor neuron and pancreas homeobox 1)
- PKNOX1 (PBX/knotted 1 homeobox 1)
- PKNOX2 (PBX/knotted 1 homeobox 2)
- POGZ (pogo transposable element derived with ZNF domain)
- PRDM5 (PR/SET domain 5)
- THAP1 (THAP domain containing 1)
- ZBTB41 (zinc finger and BTB domain containing 41)
- ZBTB48 (zinc finger and BTB domain containing 48)
- ZNF142 (zinc finger protein 142)
- ZNF157 (zinc finger protein 157)
- ZNF184 (zinc finger protein 184)
- ZNF212 (zinc finger protein 212)
- ZNF296 (zinc finger protein 296)
- ZNF335 (zinc finger protein 335)
- ZNF345 (zinc finger protein 345)
- ZNF350 (zinc finger protein 350)
- ZNF366 (zinc finger protein 366)
- ZNF398 (zinc finger protein 398)
- ZNF407 (zinc finger protein 407)
- ZNF462 (zinc finger protein 462)
- ZNF513 (zinc finger protein 513)
- ZNF567 (zinc finger protein 567)
- ZNF581 (zinc finger protein 581)
- ZNF652 (zinc finger protein 652)
- ZNF683 (zinc finger protein 683)
- ZNF691 (zinc finger protein 691)
- ZNF692 (zinc finger protein 692)
- ZNF697 (zinc finger protein 697)
- ZNF704 (zinc finger protein 704)
- ZNF821 (zinc finger protein 821)
- ZUP1 (zinc finger containing ubiquitin peptidase 1)

Genes annotated directly: enables, ISS (7):
E2F7, E2F8, MEF2C, MYOD1, ZGPAT, ZNF219, ZNF438

GO term: DNA-binding transcription factor activity
A transcription regulator activity that modulates transcription of gene sets via selective and non-covalent binding to a specific double-stranded genomic DNA sequence (sometimes referred to as a motif) within a cis-regulatory region. Regulatory regions include promoters (proximal and distal) and enhancers. Genes are transcriptional units, and include bacterial operons.
Identifier: GO:0003700
Synonyms: DNA binding transcription factor activity; gene-specific transcription factor activity; sequence-specific DNA binding transcription factor activity
Parent terms: is a transcription regulator activity
Child terms with annotated genes: DNA-binding transcription factor activity, RNA polymerase II-specific (818); DNA-binding transcription activator activity (293); DNA-binding transcription repressor activity (190); ligand-modulated transcription factor activity (54)
